# NOTCH1 (notch receptor 1) (part 1 of 4)

Organism: Homo sapiens
Source: TFLink, small- and large-scale evidence

Targets (12172):
DHX57, RARS1, CHST2, NELFA, MCRIP2, TRIM32, EXOSC2, LRRC46, HYAL3, ATM, CSNK1G2, ZNF385D, CEBPG, NTNG1, HCLS1, PRKCA, TF, DLL1, NMD3, EXOC4, KATNIP, GCC1, CLVS1, MT-ND5, RFC3,
AGBL2, ORC3, SLC22A4, ELAPOR1, EIF4EBP2, PPP1R3D, IER2, CATSPERQ, GGT7, CCDC107, STIL, SENP3-EIF4A1, VEZF1, RCOR1, RNF7, DGAT2, FBXL19, PDCD11, EBI3, COG6, ARPP21, GPR174, ZNF622, PLXND1, EIF4A1,
SECISBP2L, ZNF784, AAAS, ISG15, TXNDC11, CBFA2T3, LYPD5, ZNF555, ZNF581, AFG2A, CRYZL1, RAB1B, TANK, KLHDC3, RLIM, KIRREL1, APBB1, LEF1, MYBBP1A, TICAM1, CHRNB1, DNAJB4, FNBP4, TBC1D32, RPL7,
LRP2BP, GALNT10, ATP5F1D, SRP72, MNMIP1, TIMM10, SATB1, BIVM, ATG5, GATAD2A, SCGB2B2, DUSP1, SFMBT1, VPS4A, GCAT, PPME1, ENPP4, CCNF, FZR1, PANO1, NBN, SLC25A23, GEMIN5, CHST15, UBE2J1,
FKBP1A, MTCL3, ARL5C, WDR73, TSSK3, SNRPA, MAP3K4, HSPA5, ZNF394, SMC3, ZFP36, PSMA1, CSF3, PPFIBP2, GRAMD2A, DNPEP, GSDMA, TTC9B, GFI1B, PTRH2, GARNL3, NAA30, PPCS, ARID1A, RALA,
TBXA2R, RPL39, TEX2, NCAN, CCDC40, AP4E1, MRFAP1, RMC1, POLR2E, PDE9A, ODAD4, PRR13, SACK1A, COL4A2, MEIOSIN, TOMM40L, GNPTG, NFRKB, CR1L, BICD2, CKM, DDX59, YBEY, KCNN1, KIF15,
CNOT4, DDAH1, CFAP68, MALSU1, TRMT44, ZNF764, MRPL27, DDX28, SPTAN1, CKS2, MKI67, MIOX, CYB5B, SLC38A6, LRP6, PARD6B, VEGFA, MIGA2, GRK5, KIF1C, SIRT3, NGRN, STAG2, RGS22, HSPA9,
TRIM33, ANO8, TBC1D22B, BRIX1, CSNK2A1, SERINC1, ANGEL2, CAMP, OLFML2B, MIDN, TOMM22, MAP2K1, ADRA1B, SYNGR2, CCDC146, SASH1, SLC7A5, OTUD5, RALGAPA1, NHLRC3, TACC3, ADAM10, CP, CUEDC1, EXOC1,
AP3B1, ANKMY1, TIMELESS, TMEM50B, DNAH12, CDIPT, U2AF2, TARM1, SPAG16, ATG2B, CENPC, METTL16, CYRIB, GRHL1, SLC25A14, PDCD5, PCTP, NEDD9, TPGS2, AAK1, TMEM74, ZNF672, FYCO1, CASP1, ZNF25,
CCDC150, RBM17, AFG1L, SNCB, ACAA1, VMA21, SKP1, DDX10, RNF113A, SLAIN2, CNTNAP1, TNPO1, ST7L, TLCD2, RUNDC3A, CHI3L1, NCOA2, SNX1, SPATA16, PDSS2, TNFAIP3, ARPC1B, SAR1A, ARFRP1, GLOD4,
SPEF1, ZNF236, HGS, ALKBH1, MARK2, MBP, SLC38A10, FIS1, PELO, GPR137, QKI, TFPI, COMMD4, PHTF2, NRROS, CCDC70, CCDC194, ANKRD17, FBXO47, DCTN4, ATXN1, GMPR2, ATP2B1, CDK19, RHOC,
CDNF, CBFB, ZNF440, OBI1, ZNF28, EIF3M, ACTR1A, PPOX, TMED8, ZFP28, SEC13, ZNF225, BBC3, AKIRIN2, RPL23, AHSA1, ALG10B, GTPBP1, ZNF91, MICOS10, SP140L, PAIP2, CARS1, RRAGD, SIPA1L3,
RUSF1, MT-CO3, KANSL1L, ZNF682, TAF2, SLC16A7, FJX1, DDX55, SNAPC3, TICAM2, CRCP, SS18, GAK, ZNF587B, RAI1, RTCA, GLIPR1L2, DCLRE1C, SH3BGR, C4orf46, TCF12, MYO6, KMT2B, CLINT1, SLC35A5,
SLC25A20, UQCR11, CIMIP2C, SRSF8, ZNF117, GPR21, IFT52, METTL3, NECAB3, NUBP1, ATP5ME, HACD2, CCDC134, CORO1B, COA4, FBXO41, FOXC1, MYCBPAP, ZNF888, PIH1D1, NDUFC2-KCTD14, QTGAL, ACSL1, CBY1, KLHL22,
SDR42E1, BTBD6, SRCAP, NEDD8-MDP1, HS6ST1, BRD7, SLC35E1, CDH5, POLDIP3, ZNF565, MTHFD1, DNMT3A, ZNF554, DOK2, ELOVL2, ANKUB1, RTEL1-TNFRSF6B, TEAD2, AGGF1, PRKCH, MUC12, HPS4, SPIB, GOLGA7B, DNAJC21,
YY1AP1, ARPC3, ASAP3, AHCTF1, RABGAP1L, MLPH, BIRC2, RAD23B, CWF19L1, PFN2, PRKACB, IL19, TXN, NARF, MFSD2A, HARS2, GNA13, CBR4, FAM91A1, TASL, TFDP2, DIPK1A, ARFIP1, OR10T2, DDB1,
METTL1, RPAP3, MCF2L, PBRM1, RPL15, PIGK, SHKBP1, ZNHIT2, GRPEL2, FOXN3, LCN8, RPL13A, USP4, SEC16A, CD68, PRKCSH, CYCS, CDKN2AIP, CYTH3, QTRT2, RC3H2, TBC1D25, ISG20L2, TRAPPC11, PPP1R15B,
BZW2, PLSCR3, FKBP1B, FOXO3, KRT5, MYDGF, NHLRC4, GTF2E2, NUDT8, SV2A, TRAV8-1, MBD4, ZNG1E, ITSN2, NEK10, HAUS3, PTPN6, FA2H, FANCM, BBS1, PRRC2B, NCR2, CCDC102B, ZNF551, CRKL,
MTFR1, PTPN18, TMEM106B, G3BP2, MTERF2, ZNF81, RRAGB, SH2B3, LZTS3, CHORDC1, H2AX, LRCH1, GPR157, CCDC117, KPNA6, POLR2M, TMEM105, SPECC1L, KPNA5, TCTA, UTP20, LYSET, GTF3C2, AK2, LRRC47,
TTLL3, ZNF875, ZC3H11D, GATD1, RBM15B, ZNF20, MEST, NR2E3, TIGD7, CLEC4A, SVBP, H2BC18, PPM1L, TMEM278, RASD1, FIRRM, ZNF8, DYRK1A, POPDC1, DZIP3, FHOD1, SUGP2, RPS27A, ALK, ZNF615,
SLC38A9, TMEM225B, SNX27, NADK, EPHB2, UBE2V1, ADORA2A, MYEF2, ITGA2, AKAP6, ENO2, MYSM1, ZNF835, S100A14, TNNI3K, LRRFIP2, CLDN1, SNRNP40, DDR1, GMPPA, MARCHF5, TMEM123, CTPS1, LONRF1, TJAP1,
RNF26, TEF, RO60, MTX2, RRM1, YJU2, RRAGC, GGN, TBCA, CCDC85B, ILK, FAXC, BRCA1, RPL18A, UBAP2L, IFT172, TLCD1, MAP1LC3B, ARID1B, TREML2, GON4L, SNX16, CCR7, SLC1A3, HLF,
TBC1D9, KCTD2, LGMN, BBOX1, GDE1, PSPC1, NDUFAF3, SENP2, YKT6, TRAV4, MMUT, TTC17, TFCP2, HNRNPA3, CENPU, CHCHD2, RBMS1, RANBP6, REXO1, MCEE, PPDPF, SNX25, CNPY4, TCEA2, DNAJC6,
SEM1, MAP4K5, NT5DC1, CCZ1B, GOLPH3L, ZNF213, AK1, SBNO1, ACTMAP, GMIP, HSPG2, MAP2K4, SLC35H1, SSH1, CRK, GPATCH2L, TPM2, CPD, DNAAF3, SRSF5, SLC39A6, NANOS3, PLPPR3, UMPS, PRKCI,
GTF2F2, SNX14, CCND3, BRD10, PTPN12, NMNAT3, TESK2, SHROOM3, SLBP, SLCO3A1, LZTS1, ROCK2, MLH3, TRMT5, CXorf65, MVB12A, BAP18, SLC35A4, ANPEP, LEO1, LRRC14B, RSL24D1, FAT4, RAB3C, SPOP,
H1-0, VPS25, FADS2, CARHSP1, GEMIN6, NLRP14, DUSP18, CEP295, ZNF577, C19orf25, ZNF600, COPRS, FAM163A, OBP2B, TBC1D31, HSPA13, CYB561D2, CCDC71L, PSMD12, FAHD2A, FER, TTLL7, TSPAN15, ATF7, SF3B2,
SPA17, MEX3D, CCNE2, VWA8, WASF1, FOS, RAPGEF3, MYB, MEX3A, ARHGAP5, PLPP3, STC2, HSD17B8, GYG1, CAPSL, MALT1, BCR, TIGIT, ZC3HAV1L, SYNC, CAPS2, RNASE6, PLEKHA8, ASB13, ELF4,
GRK2, MFSD12, PGCKA1, ZSCAN31, AQP4, SDHB, MAVS, STAM2, ANKRD10, TSN, CHST10, GALK1, RBMXL2, ATG12, TOMM7, TRIM21, CSMD3, DUSP28, PICALM, H2AC12, MFAP4, TCHP, HEATR6, CGRRF1, TBC1D8B,
NR1H3, ZBTB11, YY1, CHST8, HEMK1, MECP2, ISCU, ZFP91-CNTF, COX17, ZNF490, PSMB3, CELF5, TXNRD1, C1RL, KPNA4, PRPS1, DCLRE1B, CD1B, CALCB, PEX13, ANKRD13A, POLA1, HAUS7, PLEKHH3, STRN4,
BLZF1, CAPRIN2, KLHL4, PLA2G4C, OGT, ACVR2A, ZNF791, CLMN, FKBP9, FGF18, LCORL, POLR2D, REPS2, DOP1A, TMEM44, CAAP1, ATP6V1G1, TSC22D2, ZNF136, FBXO34, PCDHGA11, ERLIN2, MCTP1, DNMBP, TFEC,
KPNA2, PROSER3, LIPT2, TTC4, MXI1, TPCN2, IDH1, ZNF442, BCDIN3D, ALDOA, PARP16, HNRNPA1, CCDC198, AHI1, NUCKS1, USF2, RASGRP4, ZDHHC7, KIF7, ZNF530, MRPL51, ZNF547, C16orf86, CADM4, TMEM14A,
SLC20A2, RADX, SERGEF, KRABD5, SMARCD1, SPTA1, MBNL1, CDR2, SLC38A3, PCBP3, ADIPOR2, INAFM2, HSPE1, LOXL3, RBIS, COPS3, RASA2, MAFB, POLR1H, SLC31A2, TMEM184A, ATG4A, CYTH2, BNIP1, KRCC1,
IGHMBP2, ADRM1, CASC3, RIF1, GRINA, TK2, PXK, CENPK, HSP90AA1, GNG10, PDP2, TRAP1, SEPSECS, MRPL28, BEX3, ZWILCH, SLC71A1, FAHD1, TRIM37, SNX13, SNRPB2, FBXL5, GSX1, LAMTOR1, LSM11,
CENATAC, SYCE3, RPGR, SMARCD2, NAMPT, USF1, SETD2, ZMYM6, SOX8, ZNF667, GRAMD1C, CDIP1, SLC22A15, GAS2L1, MTOR, FAM8A1, KRTDAP, ZFAND3, JUP, SMIM13, COG4, REEP2, EIF1B, SPATA17, C1QTNF6,
HIPK1, RHPN2, RPS25, ALKAL1, DTD2, S100A6, EXO5, MRPL46, NIPA2, LHCGR, ARSA, GYS1, SNX33, NPDC1, MAPK10, DLX3, HMG20A, CDHR3, CYP39A1, ZRANB3, B4GALT2, IKZF4, OFD1, SNX11, ROBO1,
MCL1, TTL, DNAJC25, WDR83OS, MRPL52, PPP2R2D, TEX9, POM121, CD24, TUBA8, LIN52, FOLR3, ISOC1, DBF4, CHAF1B, TMEM222, CENPT, IZUMO1, LMBRD1, KGD4, ABTB1, PRSS48, RASGRP2, SRRT, H2AZ1,
ETV7, MYO1D, FGD2, AXDND1, ACAD10, MCCC1, TIMM9, MAPK1IP1L, MACIR, SLC15A3, TMEM102, SLC19A1, OSER1, RFX1, MT-ND1, HOMEZ, HSPA8, CD247, CEP70, ZMYM3, NRBF2, ZNF567, GLRX, YIF1B, SLC2A8,
ISOC2, LOXL1, DPP8, TTPAL, SPAG1, MRPL50, ARSG, UNC5A, DDRGK1, BRIP1, CEP120, NPC2, TMEM151A, CHID1, ACLY, FAM13B, CCDC112, OAS2, PBLD, SLC22A5, CDKL3, GAPVD1, NRDC, FXYD7, HNRNPDL,
MED20, ZAP70, LMLN, EIF3F, LMAN1, PLSCR4, ZNF502, RIPOR2, HNRNPH2, MEIS1, HES6, SLC45A3, CCNC, PHB1, KREMEN2, RAB5A, ITGB8, TXNRD3, SALL4, UBE2L6, IVNS1ABP, HACD1, SP3, HES4, STK35,
DTNB, SERPINH1, TMEM53, UBR2, TMEM65, ACER3, NCAPH, ADPRH, AP3M1, GPR158, EFCAB14, TMPRSS2, ARAP3, PLD6, ZNF513, NSMCE3, RND1, BCL11A, FBXL9P, DPM1, AP1M1, GHRHR, ITGAE, CAT, ROBO3,
ASNSD1, DEXI, IL10RA, CBX6, PATL2, AEN, ZNF26, APBA2, BMP4, UTP3, GFOD2, PPARGC1B, GSPT1, WWP2, RPS6KA1, SIGMAR1, ACY3, TRIM8, H4C1, CDK13, DHRS11, TTC5, SAP30L, SIM1, MTFR2,
BCAS3, ETHE1, GHITM, DLG1, MICU3, POLL, CENPN, PLEKHF2, H2BC26, CFAP92, PRPSAP2, KIF23, ZNF33B, CNN3, FLI1, ATG16L2, ST3GAL6, VTA1, EMID1, RBM34, PDZD8, GRK4, APEH, ARPC5, RAB2A,
RMP64, SLC27A2, GTPBP10, ANKRD50, B4GALT5, FBXW7, PLXDC1, VRK1, PAX6, SEC22C, CRNKL1, HDAC9, RASL10B, HNRNPU, NUP188, SMPD3, RUSC1, ZNF446, ATP6V1D, ZNF609, TXNDC17, CACNA1E, CDCA7L, ZNF181, CCDC186,
CDK11B, KREMEN1, SIAH2, RFXAP, TRPM4, DYNC1LI2, SLC38A7, PALB2, IQANK1, PLD1, SCRT1, MPHOSPH8, EBF4, PRDX1, ARMC5, TOP3B, ZNF467, SHQ1, DDX54, SMARCA4, CENPS-CORT, HNRNPUL1, USP8, NSMF, KIF11,
SMS, CCN1, CHKB-CPT1B, NTRK3, DNAJC10, EIF2S2, DGKH, TMEM126A, DOT1L, C20orf203, STRIP2, FAN1, SKI, PRKCQ, GUK1, SLTM, ATP13A2, KRTAP9-3, RPA1, EMSY, RAB11FIP1, EPHX1, DRP2, KRTAP9-8, VOPP1,
ABHD2, DET1, SOD1, STXBP1, OVCH1, ASPSCR1, HERC1, PROKR1, USE1, APOC4, DICER1, PLS3, KCNK17, DPH3, RPS19, PGA3, CD8A, RPE65, IFT56, HADHB, ARMC6, HDHD5, SOX12, UQCC4, TMEM167A,
SHANK1, EDEM3, NFATC2IP, FAM222A, WWTR1, CHTF8, RSPH3, TOR3A, HBB, TMEM242, MET, ZNF229, VGLL3, KXD1, CAPRIN1, IGKJ2, STEAP1B, STAT3, PIK3C2B, FAM9C, GPD1L, FAM50B, RNF39, PMEL, POU4F1,
SYNPO, ANKRD33B, HACL1, RAD50, EFL1, PAQR9, C2orf66, ANXA4, DRAP1, HNRNPR, MYBL1, NBPF12, NCSTN, FRMPD1, TCP11L1, RBMX, SLC35F6, CFAP69, PACSIN3, ZMYM1, RXFP4, TRGJP1, COPS2, YEATS2, GMNN,
CCN2, FAH, ZNF335, SLMAP, CNPY3, CPED1, MRPL42, PEBP1, WRN, FBXO5, IL6ST, BAZ1A, SLC13A3, CYP20A1, RRAS2, FCGR1BP, EAF2, INTS1, FXR2, CIMAP3, ANGPT1, BAX, RCBTB2, RETREG3, MEPCE,
TESK1, DHX30, ZNG1C, BCKDHA, ZWINT, NRN1, KBTBD6, TMEM18, KIF13B, KIF3A, ZNF596, SLC35G2, ZGRF1, IL17RE, PCMT1, ALOX12B, SCML1, TPP1, TSNARE1, NCAM2, ERMARD, GPLD1, PPA2, HEATR5B, ATG2A,
TRAF2, UQCRB, VAMP2, HMGN5, ASNS, ARL10, PLP1, CHP1, CCDC126, MSI1, ITM2B, SPACA1, MOCS3, COG7, EN1, SAFB, FDX2, TRAPPC2, POMGNT2, MT-ND4, INAVA, CCDC81, TRIM23, OGDHL, NCBP2,
CATSPERE, ZNF385A, TEPSIN, UPF3A, INSL6, CEND1, CLDN7, ZEB1, FAM167A, SIK2, ACADM, TM7SF2, PKMYT1, SERAC1, COPG2, SIGLEC10, URB2, RGS9BP, COX19, PRKCD, SLC36A4, ACTR10, TRIM62, TULP1, TBC1D14,
CREB5, DDX17, ZBTB17, DNASE1L1, MPP3, SLC22A16, DNAJC1, ZNF419, UFC1, NUP42, EQTN, RPL13, ZNF808, SIRT6, INTS6, ORC1, EFTUD2, ARL5A, ARHGAP31, MYBL2, EEF1AKMT3, BCL2L13, AP2A2, ABCC5, YIPF3,
DNAAF6, RBFA, UCHL5, TOM1, POLQ, VPS16, PDXDC1, C14orf119, ZNF559, TPD52, CYTH1, KCTD5, WDR54, CARF, CIMIP6, C1orf116, NIF3L1, SHF, HNRNPM, MAFK, IPO4, IDH3G, NDN, FBXW9, DDIT3,
CPSF4, SALL1, GGPS1, CLIP2, ZNF347, INO80D, GPRC5C, CADM1, FLVCR2, ZNF257, USP19, ZNF16, TRUB1, NAALADL2, PCCA, MTREX, RASSF5, HTATIP2, PIP4K2C, LAMTOR2, MTHFD1L, MATN2, MYO1B, PKDCC, ECE1,
AXIN1, MYEOV, ZNF280D, UBB, ESYT1, CPXM1, ZNF789, ATF6, ZBTB45, EGFL7, SEL1L2, EIF5, TCF20, NUDT17, ZBTB46, LBR, SRSF7, THAP1, AARS2, ATP8B2, SQSTM1, CRYBG3, ZNF699, AFG3L2, LTO1,
IARS2, WDR46, PIK3R4, FXN, ARL2-SNX15, SERINC4, WDR27, RPS3A, C9orf78, ORC6, THOP1, STRAP, ITGA6, EML4, PRICKLE3, BCLAF1, PITX2, PPM1H, RASA3, EIF3A, COPZ1, EIF4EBP3, ARMC8, MTAP, HIRIP3,
EIF4ENIF1, ULK2, CCDC28A, QRICH2, WDR59, LMF2, B3GNT7, PRDM9, CSE1L, IFI6, ISCA2, EIF4E1B, TRANK1, GPIHBP1, MRE11, RNF103, ALMS1, RBBP7, SRSF4, TMC4, RANGAP1, ARCN1, ARMC3, RTTN, ZYX,
RGS18, EPS8L1, ABL2, KIAA0513, UCKL1, MRPL48, DYNC2LI1, C3orf86P, EPPK1, CSTF1, TNNT3, TENT4A, ZFAND5, MVB12B, MAPK8IP2, RAD9A, LEFTY1, CCDC66, POLR1A, HJURP, BCL9, LPIN1, GGCT, TMSB15B, UBE2D2,
TREX1, TTF2, DNAH6, ZNF774, QDPR, DMKN, MAX, SLC16A6, MAGEF1, ZNF84, ZNF276, NEGR1, IMMP2L, SMPD2, OSGEPL1, FAM3C, RAF1, SEPTIN5, MIMS2, COX7A2, MIS18A, PFDN1, HDHD2, PDE6D, CUEDC2,
RAB21, SMIM20, SERTAD1, TMEM143, IFNGR1, STK3, MAPK1, NUP37, USP32, LRRC59, IWS1, MAD2L2, ORAI2, CLCN3, OTULIN, PI4K2B, ZNF24, AP4M1, AAMP, ADO, EIF1, TTLL11, TBC1D1, DNAJC5, RAB11FIP3,
ST3GAL2, CTIF, SOX13, AKR1A1, PTPRH, VCL, SIL1, RNASEH1, PCDH18, GATA6, ZNF160, SLC30A9, RIMS3, MIA, SAMD5, CORO2A, ING4, CIROZ, SRPRA, NAPRT, ZNF675, HNRNPA2B1, SDHC, EFCAB12, TMEM62,
ADTRP, MEGF9, PC, VSIG10, CALD1, GPSM2, TRERF1, RHBDF2, MACROD2, C22orf23, PSMC6, JMJD8, MED7, TMEM42, GALNT12, SH2D7, SLC25A5, KCNAB3, HECTD4, RAPGEF2, ATP5IF1, SNF8, TYW1, ERO1B, ZNF334,
ETFBKMT, PRSS50, PLXNA4, MTX1, DAZAP2, TOM1L2, DEDD, CFAP74, ZNF597, SENP8, DGKZ, TIMM13, ADAMTSL4, COMMD9, MLLT1, IRF2BPL, PAFAH1B3, BDH2, MMP15, CD7, SLC9A9, CDK8, ERCC6L, HPS6, HDIP1,
ATP6V1E1, KDR, PUM1, TRAM1, PCK1, SLK, JPT1, ZBTB26, ZNF425, KLHL18, CXCR5, RAVER2, WASF2, CCDC90B, CFAP184, METTL27, WRAP73, RBP1, SSH2, DSC2, MAPK7, USP36, MOCS1, DNAH2, DKC1,
FAF2, TRAV13-1, PRKCG, PTP4A3, ZNF12, VPS33B, TTC16, VEZT, CLPSL2, SMUG1, PPP3R1, RCL1, PRSS22, FAM216A, MTTP, NEDD8, RNF167, SNCA, TFPT, RIC1, SNUPN, SLC25A1, RNF44, DNAJA1, FBXL8,
GPAA1, GPR39, MC1R, GOLGB1, PHF14, ZNF275, HSPA1L, CD59, NOP14, ZNF14, RIOK3, ZNF528, TLK2, RGS17, AGPAT4, BCL7C, GPX7, DHX29, COTL1, EIF5B, CHPT1, IKBKE, GAA, MGAT5, VLDLR,
SVOP, CHMP2B, MTRR, KIAA1586, TRIM27, TRIM35, COQ7, METTL4, TLCD4, MED21, LAMB2, OSBPL5, MSTO1, TTYH1, ICA1L, FDX1, DUSP6, GNAQ, CREBRF, ENDOD1, FNIP2, PROCA1, TBC1D5, RFX4, COPS8,
MITD1, NRG4, MYO5A, TMEM101, DNAJA3, MED8, MICAL2, MESP1, TUT7, CDK2AP1, VPS13A, HAPLN3, RAP2C, CEBPZOS, DMXL2, ZNF449, PDK2, PTPN2, ELL2, TULP4, ABHD16A, EIF5A2, CALCOCO2, DISP2, ALKBH8,
CD276, TWNK, LNX2, SMAD5, HSPA1A, FGF19, IGDCC4, ZNF576, PDZD11, ATP2B4, TXNDC5, CD93, MC5R, NPAS2, AJUBA, SH3BGRL, TAS2R14, CNKSR3, PPIG, DDX49, UBE2E1, WARS1, DYNC2I2, DDX18, KLRG1,
TSC1, PFN3, CASTOR3P, AGO2, MRM3, SLC25A35, BMP7, RSU1, LOC112694756, HNRNPH3, ARHGEF7, EFHC2, BTBD8, HR, DIO1, KATNB1, RPL39L, PURA, CCDC32, MAST4, FBXL14, KMT2D, PTCH2, TMEM70, NR3C2,
LPCAT2, MPLKIP, TXNDC16, RHOF, LRRC37A3, UBXN2B, OR4D9, SURF6, DNAJC27, CDC42EP2, TRMT6, SLC25A53, WASF3, NKG7, ZBTB7A, PCYOX1L, ZNF606, VPS28, FLOT2, ORC2, TRIB2, MBOAT1, TPM3, CFAP43, WDR20,
FBXL17, LRRC8C, FANCI, PINLYP, EXOC7, UBA7, RNF180, NUDT11, GGNBP2, CEP112, PRR4, MKRN3, KLC4, EIF2B3, MMACHC, EEIG1, RGL2, ZC3H10, MRNIP, TTC8, COQ8B, UBR4, HES3, PSMD5, CCDC33,
EPB41, CCNYL1, STPG2, ICOS, GPM6B, NDUFB5, TXLNG, CCDC82, INKA1, KAT2B, SLC27A1, LRP2, LHPP, TMEM258, SLC25A39, TRAV17, SLC39A7, SFXN3, ARID4A, OGG1, TPD52L2, GMCL1, CISD1, TRIP13, PLEKHH2,
KAT6A, NCBP1, LFNG, RNASET2, ULK1, IQCH, ZDHHC4, LRRC49, CABYR, MCF2L2, KLF17, ANKRD30B, TFDP1, NAT1, STX1A, HRC, SAP30BP, ZNF787, ZCCHC14, ACER2, CEP85L, TOP2A, CMTR1, SIAH1, NKRF,
TJP2, CARMIL1, PFKP, FREM2, POLR3H, ZNF66, SRFBP1, ATP6V1C1, VIPR1, LYSMD3, POLR3C, REEP5, MEAK7, CYSRT1, HLA-DMA, LMBR1L, SLC45A4, GTF3C3, PHYHIPL, BUB3, ZBTB37, NMRK2, CDC42EP4, SPAG6, TRIM50,
LDLR, IDH2, ITPR3, CCDC120, GRIN2C, CHMP7, TENT5C, ZCCHC24, KCNJ8, KDM7A, NNMT, PARM1, PKD2, SPATA1, MTHFR, UBE2F, ETV4, ZNF629, CYB5R4, PRMT1, SARS2, HSD11B1L, EME2, CDKN3, TBC1D15,
ACTL6A, SNRNP48, RREB1, SCO1, ZBTB25, ARID2, FBXO30, TRMU, TERF2, MGST2, ANKRD54, DUSP12, CTSC, RPL35A, MPST, CLN8, SMYD4, NMNAT1, RPS24, GOLGA3, CELSR3, CASP10, CST7, ANKS3, SPTLC1,
RGS9, SHFL, OTULINL, RPL24, SLC23A1, NAPG, NVL, LY6G5C, TLE1, HES1, HERPUD1, POMT2, AP1S2, PTPN9, ZNF518A, ADGRB3, AMER3, CHN2, ZBTB14, PABPC1, MRFAP1L1, BLOC1S4, KCNK6, ZCCHC3, HSD3B7,
TMX2, TMEM234, CCNL2, GDPD1, CEP170B, DNASE1, TEDC1, MARF1, LY75, ABRACL, TM9SF2, ZNF17, CRLF3, DTD1, CPA6, RHBDD3, TRIM47, CC2D1B, EGR1, FBXO45, H2BC4, DSCR4, NAA16, ZNF484, ZFAND2B,
AP5Z1, TRMT10C, DMWD, WDR17, PRKRA, EGLN1, YIPF4, TREX2, ULBP1, PBX2, TIMM50, SORD, SCD5, FCGRT, PAXIP1, PSMC2, SS18L1, ASXL3, TMEM43, MORN2, HAUS2, MT1X, ATPSCKMT, KCNH6, DPCD,
MLLT3, CD244, SULT1B1, MRPL57, ATXN3, TSPAN12, AIG1, SRRM5, ZER1, MARCKS, SNX6, UBXN1, TTYH3, FKBP7, ZNF227, F7, RAD51B, ARC, ATG101, SOS1, MDM4, CELF3, PARP6, PEX6, INTS10,
TUBB4B, WDR53, NATD1, ZNF552, SOHLH2, DCAF17, OTUB1, VKORC1L1, ZSCAN30, GH2, PLEC, SMG8, BRPF3, SRXN1, ESR2, PLEKHG2, BCKDK, LIPC, MTCH1, FBXO10, YME1L1, PWWP2A, TOP3A, RTRAF, CDADC1,
MAPK9, SGMS2, PIK3CG, RBM6, USP21, PALM2AKAP2, BAG1, MOB4, CENPV, FMO5, TSEN54, MGAT2, TUFM, USP30, AKR1E2, AJM1, IL5RA, SMIM19, RAB13, PHC3, POLE3, ASCC1, TAGLN2, DNAJC16, C7orf25,
C20orf96, SERINC3, SGSH, ZNF594, UBTD1, DAPK3, SQLE, MAPK13, PRSS45P, COPS7A, GPRC5A, EDC3, THEM4, SCAF1, IGLV3-16, SLC6A17, CDK5RAP2, DDIAS, KRT10-AS1, NPR1, XPNPEP3, NAA60, MRPS18B, TIMM17B, VPS37D,
DDAH2, TANGO2, SACM1L, SETBP1, UBA5, SLC5A6, PHC2, HM13, POLH, USP46, ELMO2, BCL2, RABGGTA, CRYBA2, PRLR, AP1M2, DDX60L, LEKR1, FRZB, SMARCA5, CCDC39, ATP5F1E, HTR5A, TMEM40, PHF1,
THUMPD3, CTNNBL1, ODF2, MPO, UAP1, ZBTB41, EPB41L5, METTL8, PSMD6, C19orf47, ZFPL1, SLC7A9, ZC3H15, ZNF785, MYL5, SMYD5, CTSB, BRSK1, GK, GLUL, COQ3, FGFR1OP2, ZFP36L1, KDM5C, STK36,
FKBP5, TTC19, PNPLA4, INS-IGF2, ARPC1A, HDAC11, CRPPA, IFNGR2, PPIL6, UQCC2, SREBF2, SELENON, ASPDH, SLC7A1, DTYMK, TRMT1L, UBL3, HAUS1, RMDN3, TEP1, RCBTB1, CDC34, GBX2, ATP5MC1, VSTM2A,
TRIM16L, KCTD15, NBAS, CYP2R1, PCDHGC4, CPSF2, MCM8, DLL3, HIP1, ADCY7, INSR, HMBOX1, TGIF2, DLEU7, SAXO2, AZIN1, COPB2, SRP68, PUS1, CKS1B, JMJD1C, NFKBIL1, MSH4, SPATA4, GATB,
UCHL1, WNK2, MLC1, DHODH, SNAP47, ZRANB2, TRAM1L1, DHX36, SOCS2, STX12, LGI4, CEL, MBD3, PRDX6, DYNC1H1, SLC38A12, MROH7, RASAL3, KCNJ1, DRG2, MIA3, FAM241A, SLX4, TWSG1, PIP4P2,
ZFP14, ENTPD6, BLOC1S5-TXNDC5, SIPA1, MTMR3, SLC25A43, ZNF143, RELL2, SLC17A5, MCCC2, TRPM2, STK26, TMEM184C, LYRM1, GUCY1B1, ZNF718, HS3ST3A1, PPEF1, SPRY1, LRP3, ZNF7, RPL22L1, PLK3, MGAT3, OSCP1,
KCNT2, PSMC5, ZNF397, KDM6B, SPATA2L, EEF1A1, PANX1, HMOX2, SLC24A1, LRRC28, SKAP1, METTL17, SLC30A4, RABGGTB, NOL11, SMG1, SCN2A, SH3BP1, PTGES3, DMTF1, STPG4, FGD4, NMT2, PSMD7, ERG28,
TMEM141, HS3ST3B1, DBH, COX16, ZNF562, RPS28, MZT2B, SNX30, TIPRL, SCAMP4, KHNYN, PROM1, PDCD4, ACTR8, ATP5F1C, CAMTA1, FOSL1, RUNX1T1, SF3A1, CDKAL1, PDCD6IP, ACCS, TLE5, TMEM184B, HPN,
HPDL, ZNF263, KCTD10, KLHL17, SLC15A1, KLK15, RHNO1, UBN2, SFXN5, CHM, FAM153B, PIK3R3, PTK7, FERRY3, MAP1A, MRPS23, APOC2, POU3F3, ANAPC13, LY9, SH2D2A, MAN1C1, CASTOR2, CXCL3, PGPEP1,
SIKE1, TRIP10, ITPR1, ANKRD11, MAK, IPPK, KAT14, CHD6, VEGFB, PHACTR1, ABHD18, CCDC69, GPRASP3, ZNF358, UXT, AKAP13, THYN1, INPP4B, YWHAB, ATG4C, NAE1, RPS11, GALM, ATRIP, EFR3B,
CXCR3, BMP1, DERL3, STRBP, MBNL3, CCDC97, SRI, TSPAN9, BLCAP, ZNF492, BCAT1, USP24, CCT5, LDAF1, NSA2, AP4S1, ANTXR2, IGLV6-57, MISO1, ZBTB38, MASP2, WWP1, VPS39, OGN, CNGA1,
CTTNBP2NL, MPC1, ORMDL3, CEP131, HNRNPUL2, WWC3, NDUFA13, PPP1R3F, METAP1, TRIM2, NPLOC4, FAM193B, POLR2L, TUBGCP2, MRPS15, PRCD, TAF1B, GRM6, OSBPL8, EVA1C, PPP1R12C, TOMM34, HEG1, CDT1, FSTL3,
EIF3D, CACNG7, PPP1R9A, ZNF268, FYB2, ZNF280C, RCE1, ZNF438, IGKJ1, PER3, PEDS1, LRRC8B, SLC25A19, GPR34, ITGB5, TTC39C, SSBP2, PIGY, ERMP1, PCMTD2, SEPHS1, ZNF678, NBPF1, ZNF608, PHLDA2,
TUBGCP3, POT1, CSTB, ASAH1, POLI, SMG9, SLC52A3, TBX2, ANKEF1, ULK4, SLC29A2, ATP6V0A1, PIR, RPL11, WBP4, AASDHPPT, CREB3L2, CLPTM1L, EIF2AK3, PAF1, SYVN1, SLC39A4, TFRC, RPL18, CCNL1,
ZNF41, ACAT2, TMEM267, F11R, CEP135, CD47, FAM13A, EVL, CDKN1A, MME, PFAS, ATP6V1G2-DDX39B, CSTF2T, DNHD1, ZNF175, DOK3, ZPR1, PRDM8, TBX20, PDE10A, COXFA4, LOXL4, HFM1, SF3B5, KRI1,
CRB1, ATP6AP1L, GTPBP3, RASAL2, MORF4L1, KCNQ5, PMF1, KCNC4, DDX21, ENKUR, UBAP1L, HTR3A, HOMER3, CDC23, VAC14, ELOF1, AK8, NIT2, SLC39A10, ESRRB, POM121C, LRRC23, RBAK, KIDINS220, RBM48,
NOSIP, FKBP10, SLC14A1, PIPOX, PSMB1, BMP2, BCAS1, RGMA, CLEC11A, BLTP2, TMED10, RPL37, HNRNPK, ABCF2, ZFYVE19, SHARPIN, PTK2, CCDC77, PLBD2, NHERF1, SKIC2, PIGB, SPAG5, PDZD7, ELAVL3,
ITCH, CATSPERG, DIPK2A, HLTF, ATP6V0D1, SEC62, RAB39A, FBXO42, DYNC2I1, ZSCAN21, TNRC18, SDR39U1, NADSYN1, SBF1, TEKT3, RPL32, PSMB7, FBXO21, H2AJ, EEF2K, IPO5, BLTP3A, ARNT, KBTBD8, SANBR,
C12orf60, WDR91, MANBA, CLPB, MROH6, C5orf24, TMEM169, DCPH1, DPY30, EXO1, PTS, MEX3B, HDHD3, POLR2C, CEP295NL, DNM1L, KCNJ3, AMIGO3, MB, MPP2, TFAP4, SEC14L5, ABRAXAS2, RAB9B, EMC1,
ELOVL3, PTCRA, HSPB1, SDHAF3, SLC39A8, SYT5, RGN, BRF2, KLHL5, ZDHHC3, BET1, UCHL3, DYNLT2B, IL1B, TMC1, RPS10-NUDT3, BLOC1S6, CSNK2A2, CNTLN, GLP1R, KLHL23, AGFG1, HK2, HEMGN, BBS4,
CLTA, ARRDC1, FBXO11, EIF4E3, GOLGA1, SRGAP1, CRIPTO, AURKB, ST6GALNAC3, MORF4L2, C11orf96, KCNAB2, ZNF813, TPGS1, RPL35, MATCAP2, VASH2, RNF145, STAU1, HELQ, TDRD15, HNRNPH1, OVOL1, TAF3, DAAM1,
PLA2G4B, AKR1B15, ITGA1, MS4A13, TRIM13, AHNAK, CCR10, OXSM, SLC25A33, LRIG2, SRD5A1, SH3KBP1, SERF2, PIGQ, THEMIS2, TINCR, NDUFC2, SFXN2, EFCAB7, CDK10, ZC3H18, GALNT11, GTPBP8, CHRNE, SNAP23,
SYNPO2, NAPB, PRRT1B, THAP7, CNOT8, CORO7-PAM16, CCNG2, AP3M2, RSRC2, SEC11A, FHIP2B, EEA1, MTA1, ST13, SEMA5A, NAT10, AP2A1, SNAPC4, RNPEPL1, HYCC2, CCDC124, IL40, ZNF706, EPHB4, ADGRE3,
TSEN34, ERC1, SPC25, ESD, ZNF573, EXTL2, DHPS, DUSP15, ZNF570, BLTP3B, ZNF283, BRS3, BPTF, SLC16A2, CENPE, SLC5A7, SCAF11, BTBD10, TGIF2-RAB5IF, ANKZF1, KCTD1, NOB1, RAB37, PHLPP1, ZNF121,
DNAAF2, DYNLT1, NDUFB11, ZNF487, DMD, VPS26B, PRMT3, CSKMT, PDE3B, ZC3H14, NUDT18, SUN2, MARK1, RAP1B, FANCE, C3orf38, UPP2, KHDRBS2, PIGP, RGS16, YWHAQ, VWA3B, KRTAP6-2, HELZ2, DHRS1,
STX10, ANKRD42, GBA2, MPI, KRIT1, MRPL35, GRPEL1, SHANK3, MAP3K5, GRK6, MT-CO1, SLC22A11, GTF2H1, BLOC1S1, ISY1, PPP4R3B, IL18R1, HILPDA, REEP3, ZNF844, SAMD11, DEK, FEZ1, ZSCAN5A, NAP1L2,
ATP8B1, MAK16, RAD51C, HSF2BP, TLR6, TOMM70, ZCCHC7, NUFIP1, ITM2A, MED11, GNL3, TRAPPC3, EPX, IQGAP2, GIN1, KDM3A, TACO1, EXOSC6, TIMM22, BCL2L11, SLC39A9, MMP23B, RDH13, PHKA1, CERCAM,
CACNA1F, CXorf38, IBA57, NIFK, SLC27A3, GNGT2, FTH1, KDM5D, ARVCF, CXXC4, ZNF165, GJD3, CYBA, PPP1R21, SLC5A3, TOP6BL, YAE1, FAM111B, SHPRH, DQX1, PRSS57, HIGD2A, MIA-RAB4B, RND2, SSBP4,
LDB1, SLC9D1, MRPS24, PQBP1, E4F1, RECQL5, POP7, PLEKHA7, CALY, COA6, MAPK8, ZNF506, ATRAID, ZNF830, PCNA, STK17A, KANTR, ENTREP3, ESCO2, MEA1, PYM1, NES, SRGAP2, CST3, LIN7B,
SNX22, CDC45, PRR34, SLC45A2, NPW, PIK3R1, APAF1, SYT7, MFAP2, NDUFB2, TYSND1, IQCK, MRTO4, SPPL3, MUC6, CIART, RAB25, IGF2BP3, ALS2, WWC1, PLEKHF1, HSP90AB1, BLVRB, TSPAN2, ARL2,
IFIT3, RUFY1, GOSR2, DMBX1, PARP4, DAB2IP, QSER1, ZNF212, PSD4, RPL36, CCDC122, WDR45B, SPATA2, DNAJC11, GLI1, WTIP, CFLAR, POLE4, CLCN7, SMARCA2, ZNF235, ERCC1, MARCHF6, TBCCD1, MPPED2,
MCM9, RAB32, CCDC85C, NDST1, CHRNA1, GGH, AREL1, STX4, SEMA4A, ANKFY1, QSOX2, ZDHHC16, DOK4, RAB4B, SUCO, GFRA2, ANKRD46, ATP5PO, MAP3K2, RPL41, TBC1D17, NCCRP1, RERE, HELB, AP4B1,
KIF2C, FSIP1, GTF3A, CWF19L2, HERC3, IKZF5, SEC24D, LLPH, GEMIN8, CDKN1B, GLA, TMEM238, ARHGAP12, MAGEL2, H2AC25, GLMN, ZNF142, DNM2, NHERF2, BRF1, NPHS1, DMRT2, ZBED4, FRRS1, DNM3,
ELP2, IFFO2, SLC12A2, UQCC5, APPL2, SUPT4H1, TBC1D10A, KIAA0319, SENP3, PREP, MAN1A2, ZNF652, IL2RA, TFIP11, ZBTB39, DHX15, TUBB4A, PCLAF, RPAP2, MYCBP2, GNG2, FTO, ZNF23, INPP1, PEF1,
CDC27, BUD13, ADAM28, GADD45A, LRRC7, REEP4, USP33, TSPAN14, ATP5F1B, MED19, MATCAP1, EHD4, PHIP, STK38, KCTD19, AKT1, ADAM15, FANCD2, PPP1R16B, RAD17, RPS27L, BRWD1, PSRC1, ZC3H12D, MAP3K7CL,
MNS1, DCUN1D2, PRMT7, GGA2, ABCF3, KMO, HAUS5, ZNF670, DRG1, PRPF3, GPR19, JADE1, SPRING, FNTA, CDK16, SETD5, RSRC1, SOWAHD, MAP3K7, NASP, CCDC142, CD38, TSPAN31, DNAJC24, ZNF628,
CA13, ARL14EP, RPS13, CXXC5, DCC, SLC35A2, YRDC, SLC39A11, PSAT1, VTI1A, AIP, DEF6, ATF7IP2, KDM3B, STRN, C6orf89, CASP6, HIRA, UCK1, PCNX1, SREBF1, CTHRC1, FIP1L1, WDR44, RTF2
